Organism: Homo sapiens
Source: ChEA3 tissue library, endocrine glands
Content: genes co-expressed with the factor in samples of this tissue

Co-expressed genes (300):
SAP30L, CDIPT, ALG12, ZBTB4, RXRA, CPLANE2, TMEM129, SACK1H, NFIC, ODAD4, FBXL14, FBXW4, CBX7, GAA, GPR27, CENPB, ZNF768, RAB11FIP3, GARIN5A, VPS26B, ZBTB22, NUCB1, SLC12A4, ZC3H7B, RETREG2,
JADE2, ATP13A1, SLC25A23, TMEM125, SDF4, KRTCAP3, ACTR1B, ENPP4, TNK1, CYB561, CSRP1, EFCAB14, CRB3, ZNF219, EIF4E3, TEF, SPRYD3, ABCA3, CTBP1, USF2, GLTPD2, TNFSF12, DDR1, SPINT2, ZER1,
ZBTB42, INPP5J, AK8, ZNF865, SORBS3, CABIN1, KLHL22, LMTK3, SNPH, EXD2, RAB11B, TMCO4, ST14, RP5-1187M17.10, PRRC2A, MFSD6, TLE5, PIP5K1C, ZNF575, ARF3, GPR107, CROT, SLC38A10, ADGRL1, TTC9,
TXNDC11, IQCE, TATDN2, EIF3C, DYNC2I2, NBR1, DDX54, SH3GLB2, ATP9A, TNRC18, CDC50B, LLGL2, DNAJB2, ZMYND11, SOX18, CAAP1, MAP7, ABHD8, NAGA, HOOK1, FKBP8, ADD1, FAM167B, CAMSAP3, MLLT6,
AP1M2, UNC93B1, RNF187, INTS1, MYH14, CIC, PSD4, TIGD4, WRNIP1, DAB2IP, GGT7, FBXW5, RBM15B, ABHD12, LRP10, TJP3, AXIN1, PIGO, TJP2, B3GNT9, RUSF1, GORASP1, FBXO44, ANXA9, FYCO1,
PLEKHB1, RIBC2, USP19, AF186192.5, XXCOS-LUCA11.5, CUX1, C1orf210, CDS1, DAG1, ADAP1, TEX261, HSFX1, ADPRH, PLXNB2, ZNF48, MEF2D, PTMS, DGCR2, PTPA, PDE4A, MINK1, ZNF204P, PRKCSH, FAAH2, TRAPPC9,
RIPK1, HIP1R, WWC1, SHTN1, ZNF664, AKT1, DCTN1, DMTN, LEMD2, MVB12B, FIZ1, KIF1C, CCDC92, DUSP22, TSPAN9, CAPNS1, RAB25, ZDHHC1, PCDHB4, HDAC7, UBTF, NHSL3, ROR2, RCBTB1, CMTM4,
KDF1, PALLD, RAB5B, ATP1A1, CLDN7, DYNLRB2, PRSS16, STAT6, CD9, CSNK1G2, MAGEE1, LAMB2, PICK1, TRIM8, PEX5, SCAF1, DENND2D, UPF1, ATP5PBP5, GNL1, MAF1, HIRIP3, CTD-2331H12.5, SIGIRR, HS3ST4,
CAPN1, NR1H2, AC006449.1, AC006449.2, ZFPM1, NDFIP1, MYO5B, CBY3, RNF38, C2CD4D, CTNNA1, UCK1, PPP2R5B, CHST1, WDTC1, CAPG, PIGQ, CLDN4, CDK18, PPP1R26, ZNF784, BCL2L2, PACSIN2, RTN3, DENND1C,
PDCD6IP, ARHGEF10L, ZNF319, PEX6, EEIG1, GJD3, ERBB2, CITED2, ACSS3, PTPN21, LRRC10B, PTPN23, AFAP1L2, ABTB1, RERE, CEP170B, FBXL16, HNRNPA0, PRR12, SSH3, ARHGEF35, LRP11, NPM2, SLC22A23, MYO1C,
CLIC6, ARHGEF16, ERLIN2, CCNO, ANXA11, CNOT12, TOM1L2, NHLRC1, SUN1, PKP3, PPARD, ARSA, MEIS3P1, C6orf89, SOWAHA, FLOT1, ARHGEF5, POLDIP3, ZNF467, ZNF775, HABP4, OGFR, GPR108, TAOK2, PPP6R2,
TMBIM1, NCK2, COQ8B, DND1P1, EYA2, SGPP2, H1-0, PHF2, PCDHGB5, DHRS7, ATN1, TFE3, FLOT2, HCG4, PAM, TCEAL3, PHC1P1, TAF6, CDC42BPB, TNFRSF1A, FCF1P2, SYK, FBRS, GMIP, NINJ1

Transcription factor: ZNF837 (zinc finger protein 837)
